Set: negative regulation of myeloid cell differentiation
Species: Homo sapiens
Database: Harmonizome dataset GO Biological Process Annotations 2023
Description: Any process that stops, prevents, or reduces the frequency, rate or extent of myeloid cell differentiation. (Gene Ontology, GO_0045638)
Link: http://amigo.geneontology.org/amigo/term/GO_0045638
Set type: biological process
Association: gene-biological process associations from curated gene annotations
Measurement: association by literature curation

Genes (23):
- CDC73 (cell division cycle 73)
- CDK6 (cyclin dependent kinase 6)
- CIB1 (calcium and integrin binding 1)
- CTR9 (CTR9 component of Paf1/RNA polymerase II complex)
- H4C9 (H4 clustered histone 9)
- HOXA5 (homeobox A5)
- HOXA9 (homeobox A9)
- HOXB8 (homeobox B8)
- HSPA9 (heat shock protein family A (Hsp70) member 9)
- LDB1 (LIM domain binding 1)
- LEO1 (LEO1 component of Paf1/RNA polymerase II complex)
- MAFB (MAF bZIP transcription factor B)
- MEIS1 (Meis homeobox 1)
- MEIS2 (Meis homeobox 2)
- MYB (MYB proto-oncogene, transcription factor)
- PEX2 (peroxisomal biogenesis factor 2)
- PF4 (platelet factor 4)
- PRMT1 (protein arginine methyltransferase 1)
- PTK2B (protein tyrosine kinase 2 beta)
- SKIC8 (SKI8 subunit of superkiller complex)
- ZBTB16 (zinc finger and BTB domain containing 16)
- ZFP36 (ZFP36 zinc finger CCCH-type)
- ZFP36L1 (ZFP36 like 1 zinc finger CCCH-type)
